Organism: Rattus norvegicus
Source: Rat Genome Database disease ontology annotations
Evidence codes: ISO sequence orthology; ISS sequence or structural similarity

Genes annotated directly (4):
- Mocos (molybdenum cofactor sulfurase): ISO from ClinVar PMID:25741868
- Hoga1 (4-hydroxy-2-oxoglutarate aldolase 1): ISS from MouseDO
- Grhpr (glyoxylate and hydroxypyruvate reductase): ISO PMID:10484776
- Agxt (alanine--glyoxylate aminotransferase): ISO from ClinVar PMID:10541294

Further genes annotated to more specific terms (1):
- Gpt (glutamic--pyruvic transaminase)

Disease: primary hyperoxaluria
A carbohydrate metabolic disorder characterized by impaired glyoxylate metabolism resulting in accumulation of oxalate throughout the body typically manifesting as kidney and bladder stones.
Identifier: DOID:2977
Synonyms: primary hyperoxalurias; primary oxalosis; primary oxaluria; primary oxalurias
Parent terms: is a carbohydrate metabolic disorder; is a Hyperoxaluria
Child terms with annotated genes: primary hyperoxaluria type 1 (2); primary hyperoxaluria type 2 (1); primary hyperoxaluria type 3 (1)
